Organism: Homo sapiens
Source: Enrichr library DisGeNET
Set type: genes associated with a disease
Resource: https://www.disgenet.org

Genes (17):
- LPL (lipoprotein lipase)
- APOB (apolipoprotein B)
- LCAT (lecithin-cholesterol acyltransferase)
- TBX1 (T-box transcription factor 1)
- APOC2 (apolipoprotein C2)
- GPIHBP1 (glycosylphosphatidylinositol anchored high density lipoprotein binding protein 1)
- CCND1 (cyclin D1)
- HLP (hyperkeratosis lenticularis perstans)
- SACS (sacsin molecular chaperone)
- APOA1 (apolipoprotein A1)
- LMF1 (lipase maturation factor 1)
- UCHL1 (ubiquitin C-terminal hydrolase L1)
- APOL1 (apolipoprotein L1)
- AMT (aminomethyltransferase)
- CETP (cholesteryl ester transfer protein)
- APOA5 (apolipoprotein A5)
- APOC3 (apolipoprotein C3)

Gene list: Hyperlipoproteinemia Type I
